Disease: urinary bladder cancer
Species: Drosophila melanogaster
Database: Alliance of Genome Resources disease annotations
Description: An urinary system cancer that results in malignant growth located in the urinary bladder.
Identifier: DOID:11054
Synonyms: bladder cancer; bladder cancers; cancer of bladder; cancer of the bladder; malignant tumor of urinary bladder; tumor of the bladder
Parent terms: is a urinary system cancer; is a Urinary Bladder Neoplasm
Child terms with annotated genes: bladder carcinoma (7)
Evidence codes: IEA electronic annotation

Associated genes (117):
- 14-3-3zeta (14-3-3zeta): marker via orthology, IEA based on SFN (Hsa)
- agt (O-6-alkylguanine-DNA alkyltransferase): implicated via orthology, IEA based on MGMT (Hsa)
- AIMP3 (aaRS-interacting multifunctional protein 3): marker via orthology, IEA based on EEF1E1 (Hsa)
- Akt (Akt kinase): marker via orthology, IEA based on AKT1 (Hsa)
- alpha-Cat (alpha Catenin): marker via orthology, IEA based on CTNNA1 (Hsa)
- Amacr (Alpha-methylacyl-CoA racemase): implicated via orthology, IEA based on AMACR (Hsa)
- arm (armadillo): implicated via orthology, IEA based on Ctnnb1 (Mmu) | marker via orthology, IEA based on CTNNB1 (Hsa), JUP (Hsa); IEA based on JUP (Hsa)
- ATPsynC (ATP synthase, subunit C): implicated via orthology, IEA based on ATP5MC2 (Hsa)
- aurA (aurora A): marker via orthology, IEA based on AURKA (Hsa)
- awd (abnormal wing discs): marker via orthology, IEA based on NME1 (Hsa), NME2 (Hsa)
- Axn (Axin): implicated via orthology, IEA based on AXIN1 (Hsa)
- babo (baboon): implicated via orthology, IEA based on TGFBR1 (Hsa)
- Bhmt (Betaine-homocysteine S-methyltransferase): implicated via orthology, IEA based on MTR (Hsa)
- btl (breathless): implicated via orthology, IEA based on FGFR3 (Hsa); IEA based on FGFR2 (Hsa), FGFR3 (Hsa)
- CAH7 (Carbonic anhydrase 7): marker via orthology, IEA based on CA9 (Hsa)
- CAH9 (Carbonic anhydrase 9): marker via orthology, IEA based on CA9 (Hsa)
- Cdk1 (Cyclin-dependent kinase 1): implicated via orthology, IEA based on CDK1 (Hsa)
- Cdk4 (Cyclin-dependent kinase 4): implicated via orthology, IEA based on CDK4 (Hsa) | marker via orthology, IEA based on Cdk4 (Rno)
- CG10621 (uncharacterized protein): implicated via orthology, IEA based on MTR (Hsa)
- CG31704 (uncharacterized protein): marker via orthology, IEA based on SPINK1 (Hsa)
- CG7560 (uncharacterized protein): implicated via orthology, IEA based on MTHFR (Hsa)
- CtsB (Cathepsin B): marker via orthology, IEA based on CTSB (Hsa)
- CycD (Cyclin D): marker via orthology, IEA based on CCND3 (Hsa); IEA based on CCND1 (Hsa)
- CycE (Cyclin E): marker via orthology, IEA based on CCNE1 (Hsa)
- CycG (Cyclin G): marker via orthology, IEA based on CCNG1 (Hsa)
- Cyp18a1 (Cytochrome P450 18a1): implicated via orthology, IEA based on CYP2C9 (Hsa)
- Cyp303a1 (Cytochrome P450 303a1): implicated via orthology, IEA based on CYP2C9 (Hsa)
- Cyp304a1 (Cytochrome P450 304a1): implicated via orthology, IEA based on CYP2C9 (Hsa)
- Cyp305a1 (Cytochrome P450 305a1): implicated via orthology, IEA based on CYP2C9 (Hsa)
- dap (dacapo): marker via orthology, IEA based on CDKN1B (Hsa)
- Dcp-1 (Death caspase-1): marker via orthology, IEA based on CASP3 (Hsa)
- Decay (Death executioner caspase related to Apopain/Yama): marker via orthology, IEA based on CASP3 (Hsa)
- Det (Deterin): marker via orthology, IEA based on BIRC5 (Hsa)
- Dif (Dorsal-related immunity factor): marker via orthology, IEA based on RELA (Hsa)
- dl (dorsal): marker via orthology, IEA based on RELA (Hsa)
- Drice (Death related ICE-like caspase): marker via orthology, IEA based on CASP3 (Hsa)
- E(z) (Enhancer of zeste): marker via orthology, IEA based on EZH2 (Hsa)
- E2f1 (E2F transcription factor 1): marker via orthology, IEA based on E2F1 (Hsa)
- Egfr (Epidermal growth factor receptor): marker via orthology, IEA based on EGFR (Hsa), ERBB2 (Hsa), ERBB3 (Hsa), ERBB4 (Hsa) | implicated via orthology, IEA based on ERBB2 (Hsa)
- Eno (Enolase): marker via orthology, IEA based on ENO2 (Hsa)
- GstT1 (Glutathione S transferase T1): implicated via orthology, IEA based on GSTT1 (Hsa)
- GstT2 (Glutathione S transferase T2): implicated via orthology, IEA based on GSTT1 (Hsa)
- GstT3 (Glutathione S transferase T3): implicated via orthology, IEA based on GSTT1 (Hsa)
- GstT4 (Glutathione S transferase T4): implicated via orthology, IEA based on GSTT1 (Hsa)
- Hex-C (Hexokinase C): implicated via orthology, IEA based on Hk1 (Rno)
- Hex-t2 (Hexokinase testis 2): implicated via orthology, IEA based on Hk1 (Rno)
- Hmbs (Hydroxymethylbilane synthase): marker via orthology, IEA based on HMBS (Hsa)
- Hml (Hemolectin): implicated via orthology, IEA based on MUC5B (Hsa)
- Hsc70-1 (Heat shock protein 70 cognate 1): implicated via orthology, IEA based on HSPA1A (Hsa)
- htl (heartless): implicated via orthology, IEA based on FGFR3 (Hsa); IEA based on FGFR2 (Hsa), FGFR3 (Hsa)
- inaC (inactivation no afterpotential C): marker via orthology, IEA based on PRKCA (Hsa)
- Jheh1 (Juvenile hormone epoxide hydrolase 1): implicated via orthology, IEA based on EPHX1 (Hsa)
- Jheh2 (Juvenile hormone epoxide hydrolase 2): implicated via orthology, IEA based on EPHX1 (Hsa)
- Jheh3 (Juvenile hormone epoxide hydrolase 3): implicated via orthology, IEA based on EPHX1 (Hsa)
- Kdm4A (Lysine demethylase 4A): marker via orthology, IEA based on KDM4A (Hsa), KDM4B (Hsa)
- Kdm4B (Lysine demethylase 4B): marker via orthology, IEA based on KDM4A (Hsa), KDM4B (Hsa)
- Kdm5 (Lysine demethylase 5): marker via orthology, IEA based on KDM5B (Hsa)
- lok (loki): marker via orthology, IEA based on Chek2 (Rno) | implicated via orthology, IEA based on CHEK2 (Hsa)
- lwr (lesswright): marker via orthology, IEA based on UBE2I (Hsa)
- Med (Medea): marker via orthology, IEA based on SMAD4 (Hsa)
- Mkk4 (MAP kinase kinase 4): implicated via orthology, IEA based on MAP2K4 (Hsa)
- Mlh1 (Mlh1): marker via orthology, IEA based on MLH1 (Hsa)
- mre11 (meiotic recombination 11): implicated via orthology, IEA based on MRE11 (Hsa)
- Msh6 (Msh6): marker via orthology, IEA based on MSH6 (Hsa)
- mt:Cyt-b (mitochondrial Cytochrome b): implicated via orthology, IEA based on MT-CYB (Hsa)
- mt:ND2 (mitochondrial NADH-ubiquinone oxidoreductase chain 2): implicated via orthology, IEA based on MT-ND2 (Hsa)
- Muc11A (Mucin 11A): marker via orthology, IEA based on MUC1 (Hsa)
- Muc12Ea (Mucin 12Ea): marker via orthology, IEA based on MUC1 (Hsa)
- Mvl (Malvolio): implicated via orthology, IEA based on SLC11A1 (Hsa)
- Myc (Myc): marker via orthology, IEA based on MYC (Hsa) | implicated via orthology, IEA based on MYC (Hsa)
- Nct (Nicastrin): implicated via orthology, IEA based on Ncstn (Mmu)
- Nos (Nitric oxide synthase): marker via orthology, IEA based on NOS3 (Hsa)
- p53 (p53): marker via orthology, IEA based on TP53 (Hsa), TP63 (Hsa), TP73 (Hsa)
- Pc (Polycomb): marker via orthology, IEA based on CBX7 (Hsa)
- Phb1 (Prohibitin 1): marker via orthology, IEA based on Phb1 (Rno)
- Pkc53E (Protein C kinase 53E): marker via orthology, IEA based on PRKCA (Hsa)
- Pms2 (Pms2): implicated via orthology, IEA based on PMS2 (Hsa)
- polo (polo): marker via orthology, IEA based on PLK1 (Hsa) | implicated via orthology, IEA based on PLK1 (Hsa)
- Pten (Phosphatase and tensin homolog): marker via orthology, IEA based on PTEN (Hsa) | implicated via orthology, IEA based on PTEN (Hsa), Pten (Mmu)
- Pvr (PDGF- and VEGF-receptor related): marker via orthology, IEA based on KIT (Hsa); IEA based on KDR (Hsa) | implicated via orthology, IEA based on KDR (Hsa)
- Ras64B (Ras oncogene at 64B): implicated via orthology, IEA based on RAS1 (Sce)
- Ras85D (Ras oncogene at 85D): implicated via orthology, IEA based on HRAS (Hsa), KRAS (Hsa), RAS1 (Sce) | marker via orthology, IEA based on HRAS (Hsa)
- Rbf2 (Retinoblastoma-family protein 2): marker via orthology, IEA based on RB1 (Hsa) | implicated via orthology, IEA based on RB1 (Hsa)
- Rho1 (Rho1): marker via orthology, IEA based on RHOA (Hsa)
- Rlip (Ral interacting protein): marker via orthology, IEA based on RALBP1 (Hsa)
- RnrS (Ribonucleoside diphosphate reductase small subunit): marker via orthology, IEA based on RRM2 (Hsa), Rrm2 (Rno)
- Rrp1 (Recombination repair protein 1): implicated via orthology, IEA based on APEX1 (Hsa)
- run (runt): implicated via orthology, IEA based on RUNX3 (Hsa)
- RunxA (Runt related A): implicated via orthology, IEA based on RUNX3 (Hsa)
- RunxB (Runt related B): implicated via orthology, IEA based on RUNX3 (Hsa)
- ry (rosy): implicated via orthology, IEA based on XDH (Hsa)
- SF2 (Splicing factor 2): marker via orthology, IEA based on SRSF9 (Hsa)
- shf (shifted): implicated via orthology, IEA based on WIF1 (Hsa)
- Sod2 (Superoxide dismutase 2 (Mn)): marker via orthology, IEA based on SOD2 (Hsa)
- Sox14 (Sox box protein 14): implicated via orthology, IEA based on SOX4 (Hsa)
- SPARC (Secreted protein, acidic, cysteine-rich): marker via orthology, IEA based on SPARC (Hsa)
- spel1 (spellchecker1): marker via orthology, IEA based on MSH2 (Hsa) | implicated via orthology, IEA based on MSH2 (Hsa)
- Spn28Dc (Serpin 28Dc): implicated via orthology, IEA based on SERPINE1 (Hsa)
- spo (spook): marker via orthology, IEA based on CYP1A1 (Hsa), CYP1B1 (Hsa) | implicated via orthology, IEA based on CYP1A1 (Hsa)
- spok (spookier): implicated via orthology, IEA based on CYP1A1 (Hsa) | marker via orthology, IEA based on CYP1A1 (Hsa), CYP1B1 (Hsa)
- St1 (Sulfotransferase 1): implicated via orthology, IEA based on SULT1A1 (Hsa)
- St3 (Sulfotransferase 3): implicated via orthology, IEA based on SULT1A1 (Hsa)
- stg (string): marker via orthology, IEA based on CDC25B (Hsa) | implicated via orthology, IEA based on CDC25A (Hsa)
- Tehao (tehao): implicated via orthology, IEA based on TLR2 (Hsa)
- Timp (Tissue inhibitor of metalloproteases): implicated via orthology, IEA based on TIMP3 (Hsa) | marker via orthology, IEA based on TIMP2 (Hsa)
- Tl (Toll): implicated via orthology, IEA based on TLR2 (Hsa)
- Toll-9 (Toll-9): implicated via orthology, IEA based on TLR2 (Hsa)
- Top2 (Topoisomerase 2): marker via orthology, IEA based on TOP2A (Hsa)
- Ts (Thymidylate synthase): implicated via orthology, IEA based on Tyms (Rno)
- Tsp (Thrombospondin): marker via orthology, IEA based on THBS1 (Hsa)
- Tsp66E (Tetraspanin 66E): marker via orthology, IEA based on CD82 (Hsa)
- Tsp96F (Tetraspanin 96F): marker via orthology, IEA based on CD9 (Hsa)
- twe (twine): marker via orthology, IEA based on CDC25B (Hsa) | implicated via orthology, IEA based on CDC25A (Hsa)
- Vhl (von Hippel-Lindau): marker via orthology, IEA based on Vhl (Rno)
- Wnt2 (Wnt oncogene analog 2): marker via orthology, IEA based on WNT7B (Hsa)
- Xpd (Xeroderma pigmentosum D): implicated via orthology, IEA based on ERCC2 (Hsa)
- XRCC1 (XRCC1): implicated via orthology, IEA based on XRCC1 (Hsa)

Further genes annotated to more specific terms (4):
Arp53D CAH1 Sf3b1 Utx
